ZNF740 (zinc finger protein 740)
Homo sapiens, ChEA3 tissue library, retina

Content: genes co-expressed with the factor in samples of this tissue

Co-expressed genes (300):
STAG3L5P, HIP1, USP24, NAA40, AC240274.1, WDR27, STRIP1, IL18BP, TRA2B, NFRKB, ZNF202, SP1, WDR70, EZH2, VHL, LDLRAD3, ODF2, AGAP6, CELF1, CCNL2, CNOT10, TMEM218, FNBP4, EED, KHNYN,
JRK, FANCC, ICE1, BUD13, EXOSC10, NUP160, EP400, SETD5, WTAP, AGAP4, SMAD1, INTS3, ZCCHC8, METAP1D, TRIM45, ZC3H11A, ZNF767P, FIGNL1, ANKRD50, PIK3C2B, ARHGEF19, CASP9, MUTYH, NEK3, WDR19,
ZFP69B, ERCC3, PILRB, ZNF827, TENT4A, RCC2, CASP2, BSDC1, RIMKLB, DDX39B, SFSWAP, AGO1, RNF214, AGPAT4, OGT, ATXN7L2, DMTF1, SLC37A3, IQCC, SREK1, RAF1, HP1BP3, HDAC1, ATXN7L1, MIR1915HG,
ZNF235, ZBTB39, SMARCD1, DCAF1, SFPQ, TFDP2, TRA2A, CHD8, KANSL3, KDM1A, PRPF3, ZSCAN25, AIF1L, TTC31, MED17, E2F8, CLK2, ACIN1, OSGEP, UBTD2, NIPBL, LMNB1, SNRNP200, STAG3L1, NASP,
ZNF251, KDM2A, JADE3, TCERG1, CEP85, CNOT2, MAT2A, MED23, FNBP1L, PRDM10, EEF1A1, HNRNPH1, RP11-495P10.10, MEX3A, MYSM1, YTHDC2, TTLL3, CKAP5, IPO9, ZBTB35, CPLANE1, EEF1G, LUC7L2, KIF15, SRSF7,
NSUN5P1, TRRAP, RFC4, UBR5, ZNF266, VARS2, WASH5P, ZFP69, PTPRF, YEATS2, FAM13B, PRPF38B, AHSA2P, RBM5, SLC35E2B, ZNF623, MARCHF6, TSSK4, DCLRE1B, KDM5A, ALX3, USF1, BMS1P2, CDK9, RGL4,
KDM4A, EML4, ZNF300, ADGRA3, CEP57, ANKZF1, NOL8, WDR48, CCDC34, MYO1B, COX19, ZNF783, ZBTB40, ANKHD1-EIF4EBP3, ZSCAN9, VPS8, ILKAP, POLD3, PPWD1, ZNF354A, DNAJC24, ITGB3BP, AGER, DCAF16, GPHRB,
FUBP1, TAS2R5, LMBR1L, TNPO3, CPSF7, FBXW2, GPR161, MTERF2, STX16-NPEPL1, C2orf68, UBXN7, NR2C2, ZMYM4, CCNL1, METTL17, SF3A3, SRGAP2, FAM24B, TTC14, MTA3, DCTN4, MTF2, GS1-124K5.10, NBPF12, NUDT13,
ZFC3H1, BRD9, CCDC14, FAM111A, LYG1, ACBD6, HENMT1, GIGYF1, EIF2B1, AGAP9, TSC1, CBL, FBXO42, RP11-423H2.1, NBPF15, RBM33, USP43, RBBP4, LEAP2, SRSF11, ZSCAN21, TAF2, STAG3, SDHAP2, CPAP,
PGBD1, RIMS3, DDX11, U2SURP, SRSF10, RPL32P3, CCDC93, TIMELESS, FAM229A, LRRN3, MTBP, MYB, ZNF589, POLE, TSPAN18, CLK1, MTMR9LP, TARDBP, PABPN1, ACTR5, PHF14, HNRNPA1, ZNF239, UNG, TOPBP1,
FKBP15, RBM4B, HNRNPR, PPP4R1L, RP11-488L18.4, MRE11, CYP4F25P, HNRNPK, MASP2, ARHGAP19, SET, FAM117B, RBM6, DDX46, TRIT1, SETP17, TRIM24, PRPF39, NSUN6, USP39, BRPF1, ARGLU1, PHF20L1, FGFR4, ZNF3,
ANKHD1, NUTM2D, CCT6A3P, SEMA6C, PCGF3, RSRC2, SRSF4, SUPT20H, TFAM, MFN1, OTULIN, BRPF3, E2F5, ZNF852, UBXN2B, UHRF2, DROSHA, SRSF3, EXOG, CTPS1, TRIM71, ZNF140, SF3B1, ADGRL2, QRICH1
